Set: HUH-1
Species: Homo sapiens
Database: Harmonizome dataset COSMIC Cell Line Gene CNV Profiles
Description: cell line derived from liver (Cancer Cell Line Encyclopedia)
Set type: cell line
Association: gene-cell line associations by copy number variation of gene across cell lines
Measurement: copy number variation by microarray

High copy number (2):
VAMP4, MYOC

Low copy number (26):
PIGV, ARID1A, GYG2, ARSL, XG, ARSD, FGFR1, LETM2, NSD3, MIR3179-3, NOMO1, PDXDC1, MIR3180-3, LOC389906, MIR4770, VCX3A, LINC01546, NLGN4X, ARSF, MXRA5, ARSH, PRKX, VCX, MIR4767, PUDP,
STS
